Gene set: Taenia tecta, ventral part, layer 2
Species: Mus musculus (genes given as human orthologs)
Database: Harmonizome dataset Allen Brain Atlas Adult Mouse Brain Tissue Gene Expression Profiles
Set type: tissue
Association: gene-tissue associations by differential expression of gene across tissues
Measurement: gene expression by in situ hybridization

High expression (811):
FAM3C, PRG3, CS, ZFR, IRAG2, LIPT1, SH3TC1, TMPRSS11F, TBX2, GNPDA2, WNT7B, UBE2K, METTL5, LRRC63, GPR65, GFER, FTH1, KCTD20, RALA, SLC60A1, SNAPC2, ACTL6A, COPS7A, EFNA4, SLC30A10,
TENM4, MS4A3, TUSC2, TMEM181, CHST1, DPP4, TEAD4, KRT15, KLHL29, PTPRG, KBTBD12, RTN1, EPOR, MPDZ, PCMTD1, MTMR6, QTGAL, PPP1R21, MARCHF6, ZFP90, TIPE1, MMP7, FTSJ3, OR1I1, WDR37,
CYCS, OR10W1, RAB39B, FBLN2, OR1Q1, ISM1, MAP3K10, HES1, MAS1, EMP1, STEEP1, CDH16, ZNF638, NSUN6, FAM174C, GALNT4, KNG1, SLFNL1, CLEC7A, LAMA4, SULT2B1, ATP10B, IL18, SNTA1, RAPGEF6,
THAP7, POLA1, GNB3, LYPD4, ASB7, GKN1, ZIC5, SVBP, UBR3, GUF1, NAGLU, SLC25A21, ARPC3, CCDC73, PCK1, NDST4, TSLIG3B, CCDC8, UBQLN4, ARID3B, TSPAN31, METTL9, PPP1R12A, IL5RA, IL5,
PRDM4, OR10A2, FUCA2, ARL13A, TRAF1, ALDH3A1, C6orf62, FBXO34, HDGFL2, AZIN1, MS4A2, TOR1A, SLITRK4, MED10, CTTNBP2NL, UBE2G2, ARMC8, SIRPB1, TUBGCP4, DYRK1A, TNFAIP2, RASAL2, TMEM161B, MMP21, GABRR1,
ANKRD34A, UBE2D3, ZKSCAN5, SIGIRR, PLEKHA2, OTX1, PON3, STOM, CCNJ, SEC61A2, PDE4A, MBTPS2, DERL3, LDLRAD4, ZNF729, CCK, ZBED5, RPP40, CEBPE, IKZF3, COX15, CBL, IL1R2, TBC1D8B, XPC,
LYZL4, EVC, NXPE4, ARL14, VCPKMT, PAPSS1, TMEM217, SIM1, ORC5, GRIN1, STRA13, ACOT4, ARPC1A, DPYS, BRK1, TEX22, ZNF14, GPRC5A, PXMP4, C1QTNF4, FZD10, PIK3R2, PRKCA, UBA7, MXD1,
B3GAT1, NMT2, ENDOU, ATAD2, KCTD19, IDH3A, CCL5, FUBP3, RCVRN, NLRP3, CRTAC1, NOXRED1, NECTIN1, EMC2, SLC2A8, YPEL1, TMEM9B, UXS1, SLC22A14, HUS1, MED22, SH3GLB2, HOMER2, HOXA7, GAREM1,
OR1L6, SMG5, MKRN2OS, CAPG, TMEFF1, TRAT1, TCF15, MFAP3, BARD1, BAIAP2L2, ZNHIT2, OR1B1, PCID2, SOCS3, MATN2, EHMT1, LANCL2, RAB7A, OCIAD2, ANKRD1, MPLKIP, UBL4A, NTNG2, NAB1, CCT6B,
PGLYRP3, PRICKLE2, CRMP1, SPEG, EYA2, FANCD2, LDLRAD3, PPIL1, NFKB1, BSDC1, C16orf95, ZC2HC1A, GTF2H1, BTAF1, VSTM2B, SALL1, XKR4, GRIA3, GPAT2, CXCL2, FAM13C, CDHR1, SYDE2, SERPINA12, DNAH7,
PTGS2, MAP2K2, ATP6V1E1, MARVELD1, CDH9, KANSL1L, ACOT1, CPNE3, EIF4G3, AVIL, SLITRK1, CREG2, CEP95, ABHD12, DNAJB11, TAFA2, SLC35D4, CHD1L, HSPA1L, ABR, GSTCD, CAMK2D, NUP93, PRNP, RARB,
ST8SIA5, TANGO2, NRROS, PDGFC, NEGR1, FEZ1, IL34, SNX4, CINP, CDK17, NVL, RNF224, CIMAP1C, SMIM1, REC114, VAV1, MED13L, KTI12, SLTM, RBM18, GNG4, SIGLEC1, RBM7, LYZL1, HSH2D,
STARD5, RASA2, PHF13, RNASE1, PIN1, FITM1, SLC25A14, LRRC8D, RTN4, FMO2, ENTPD8, PRRT4, LRRC2, OSBPL8, ZBTB26, HADH, TACC3, ZNF365, PRKCG, HTR2A, SLC13A2, COG3, DAPP1, SLC67A2, COL4A2,
MMS22L, PFKL, PPP1R1A, RETREG2, DLG3, CPA6, LOC646862, RASL10A, CNTROB, NECAB3, XPNPEP1, FAM91A1, CD4, SETDB2, RAB44, TBX4, ARSJ, AQR, KIF26A, PSTPIP1, FBXO48, C1orf162, PDE4DIP, TSHR, PSMA8,
UNC13B, UGT2A1, NPC1L1, FERD3L, PNPLA5, PTP4A1, CACNA2D1, MAN1C1, HAO2, GNAI1, CXXC1, FAM81A, CAP1, C5orf63, SQOR, SBNO1, RCE1, TBC1D14, GAS2L1, C17orf58, CCDC27, CLEC1A, AQP8, TEDC1, TRA2A,
BMP8A, FNDC3B, PGAM1, NCKAP1, LRRN4, TMEM240, MTAP, IGSF21, PDSS2, PRR15L, SPMIP9, TAS2R1, NUMBL, BBIP1, WBP1, LRRC30, RAMP1, CNIH2, CLDN19, AFM, OPTC, AHSG, SLC15A5, WNT8A, SAP30BP,
INHBA, FER1L5, FIS1, DUSP2, CGREF1, P2RY10, HCAR2, ERICH3, DOCK3, C20orf141, NR0B2, PWP1, ZNF436, TBC1D10C, TOX3, NELL2, PUS10, REG1A, EIF6, PIK3C2G, GINS1, FCHO1, CHN1, TADA1, GOLGA4,
TPP2, GALC, RAD51C, ZDHHC13, TBCB, WBP2NL, SOX30, NDUFC2, MRPL40, JAML, B3GALT2, PCDHGC5, ANKRD28, FBXL14, SLC45A2, ROM1, NIPA2, PHRF1, SERPINE1, ACTG1, BBS10, FTMT, ACAP2, ADGRG7, APH1A,
GPR35, MLLT11, FAM216A, SPATA22, FOSL2, C4orf17, SUPT6H, LOC102288414, CDC42SE1, SLC5A11, RNPS1, EIF2S1, FBXL19, B4GALNT2, SRPK1, PTK6, TATDN3, TLL2, GDPD3, HOOK1, KANK3, AMBP, ZC3H12A, SLC9A9, FILIP1,
PICK1, GKN2, IGDCC3, SSB, FAM234B, ADD2, MED9, RETN, GPR15, HNRNPR, UFL1, GBA2, ZNF469, GJB4, RER1, KIRREL2, TMEM132D, TAS2R10, PDCD4, DUSP14, BTBD16, HAS2, PRRC2B, R3HDM1, ARHGDIA,
STYXL2, HSCB, TNR, CPNE5, AP1M2, ANGPTL4, CLEC10A, TIAM1, STX2, PIK3C2A, PELI1, PI4K2B, RASGEF1B, GSTM1, RSPH6A, LARGE2, ORMDL1, PLAC8L1, SIRAL2, CPSF1, LGR6, STMN1, MAPK10, ITGAV, ZNF513,
RAP2B, CRISP2, ARHGAP32, C1orf35, PCP4, STOX1, DLGAP2, RNF183, TESC, ARF5, RFX3, CCL11, SYTL4, RIOX2, OR4K1, RHOU, YBX1, LMOD3, ARPC2, TCF21, STXBP2, MAIP1, LZTR1, VIPR1, PIN4,
WNT5B, BMP2K, MAFF, ABI1, NEU2, PCBD2, MRPS23, TMEM40, ALDH1L2, COL5A2, ZSCAN12, KAT2A, IPO5, SETBP1, IL1RAPL1, CACNA2D4, RIMS4, ATP6V0A2, SUSD5, RDH16, ZNF775, VPS26A, GREM2, GRB2, TRIML1,
HSD3B7, SZRD1, SECTM1, CENPM, HTATIP2, THOP1, PRKAG2, MAT2B, SLC6A6, SHC4, PRPH2, GNL1, IPO13, YTHDF2, TNN, FGFBP1, KCNK18, LRRC66, OR7C1, GALNS, PCDHB5, ADGRB1, SIX6, NHP2, TMC1,
FILIP1L, ABCC6, HORMAD1, ISX, PLEKHM3, ST6GALNAC6, PALM3, DHFR, LTO1, JMJD8, FABP4, SEC63, ZNF189, PCGF6, PLPPR4, CASR, KAZN, GRIN2B, SHC2, NQO1, RAB5A, NLRP9, DMXL2, C1QTNF3, RTL3,
APOF, DYM, IRGC, EMC3, GALNT15, OLFM1, C11orf91, MRPL41, PABPC4L, ATP5PD, ERC2, SORT1, PCDHGB2, NUDT11, C16orf96, MAP3K11, PKP4, FIGLA, ATPAF2, ZNF778, SYCN, LYRM2, CFAP68, MYO1G, TNKS2,
WASF1, FAM162B, DPP3, GCNT1, DNTT, KIFAP3, CEP295, HSD3B1, SIPA1L1, STARD8, TMEM63C, ORAI2, XDH, LRATD1, GRAMD2A, MIB1, TBK1, HOXC10, CHAF1A, DDX27, SLC13A5, GSTK1, NATD1, PROZ, SMIM5,
WDR20, FKBP3, CETN3, RAB22A, PIWIL2, KRAS, MIA2, ACTR2, PIGN, PTPN1, TCF3, PRPF3, BRMS1L, COQ10B, USB1, FCRLA, TTC9B, TMEM221, IL17B, RAB12, ETF1, PPP1CA, CNGB3, GUCY1A1, HEATR1,
KIAA0040, FAM227A, SLC37A1, CHST9, TOMM6, CHIA, PLEKHG5, CYP26A1, PPP2R2C, SLC5A12, PLXNA3, NEMP2, APOBEC4, ZFYVE26, ADAMTS18, OC90, PPM1E, ANKRD11, TMEM184B, HOXA10, ABCG2, SEPTIN5, TNFRSF13C, VHL, EBP,
FABP6, NOTO, PPP1R3B, C2CD4C, NRTN, CSN2, TMEM121, DNAJA4, AZI2, TMEM61, B4GALT3, PSD, CSNK2A1, PPP4R2, TFAP2B, PPP1R2, TBPL1, ACTB, TBR1, NARS2, SPATA19, VSIG2, RPL7L1, MGAT4B, RNF40,
ZC3HC1, LACTB2, SIGLEC8, PPARA, PNMA2, C11orf24, PSMD14, RMDN3, ADGRL1, TRIM9, SAP18, SLC38A11, SRARP, CD247, RPRD1A, FAM163B, CNOT6L, SRGAP3, ZNF786, METTL23, NFXL1, SLC12A1, LLGL2, PPP1R3C, TRERF1,
TMEM17, TMEM79, MBD2, RMND5B, STX7, RBM20, ZNF182, NANP, ZNF697, NAB2, GDF15, CFAP300, BCORL1, AMPD1, ECHDC1, PITPNM2, LMCD1, ATP5MF-PTCD1, CXCR2, SNX7, CLOCK, ZDHHC11, TFPI2, POLR2D, PTP4A3,
RHAG, SLC9B1, NSMF, MATCAP1, BCR, DYNLL1, ZNF471, GTPBP2, OCEL1, KEL, LY9

Low expression (767):
SLAIN1, OFD1, TRIM72, MINAR2, EPHA1, POGLUT1, RPGRIP1L, NUMA1, TRMT10B, SPA17, PEPD, ITPRID1, TERF2IP, MYLK3, TNS3, POLI, BDH2, SFXN4, ITPR2, IFITM5, CYTL1, ZHX3, SLC22A8, PDILT, SLC11A1,
CCDC82, GLB1, TMC3, PARD3B, FZD9, CEP55, FAM228B, KREMEN2, UNCX, METTL24, KCNG4, RDM1, UNC119B, ALKBH2, TRIOBP, SFMBT1, MED12, PARD6A, CLASP1, DPPA5, RAB8A, SLC7A10, GUCA2A, LEPR, SRGAP2,
RPL27, R3HDML, ELOVL2, NSL1, TMEM263, NRN1L, C2CD4A, IDO1, MAP3K6, BTBD2, ANGPTL1, SSTR5, VCAM1, ABCC2, WDR59, PSMF1, TMED1, ZNHIT6, FNTB, PGM3, WDR89, IL12B, NUDT5, CRIPT, KCTD18,
ARAP3, TNS2, CDKN1B, PTPMT1, RIMKLB, NFIC, OTX2, MRM1, APAF1, SYCE3, CFAP52, ZNF326, EGFLAM, ZCCHC2, DCPS, CBLN1, ECI2, ELOVL1, CDNF, CDH22, SLC16A1, CLCN6, EMB, NQO2, PFKFB1,
AKAP12, HDDC3, SNX27, PGCKA1, GCGR, ADAP2, COP1, FRMPD1, CCDC13, CYP4A22, LOXL2, TIPARP, PRAM1, ARSK, CHCHD7, PMEL, TRIM71, MME, LTBP3, CREBRF, GPR84, TBC1D31, P2RX4, THAP12, NAA50,
URB2, SH2D3C, RCBTB1, PLCD1, NAT2, DAP3, CLDN14, TIMP4, ANK1, SIAE, TSSK3, FAN1, LYSET, SPG7, MID1IP1, PRIMPOL, ACOX2, PTPRB, TEN1, TMEM177, CFH, HELB, SCEL, PTCHD3, DBP,
PRR5L, NTF3, INPP5D, WTAP, ARHGEF40, PITX2, CDH20, PHKG1, MYO6, TAF1C, HERC6, GAREM2, PDCD2, TKFC, SAMD11, IL6ST, RAB9B, CLEC6A, TATDN2, RGS10, KIF6, UNC13C, SFTPD, OPN4, LIPT2,
NHEJ1, FGF1, TYW5, CROT, EIF3F, KLHDC10, FLT4, FAM149A, PTPDC1, LY75, UGDH, CRAMP1, UTP14C, RORA, SOCS4, NREP, ALS2CL, DNAJC12, RNF212, CD55, SMG6, ANKS1A, MEX3A, CFAP100, LRRC75B,
UGT2A2, DENND1B, VAV2, NADK2, EAF1, FNBP4, AMMECR1L, BANF2, HSPA12B, DUSP12, FCRL1, RBMS3, SCAMP1, GHSR, DTX3L, HGD, ITPRIP, TSC22D4, ANKRD55, ALDOC, SH2B2, RNASE6, DVL3, TYW1, EPHB2,
COLGALT1, TCAIM, TMEM120A, TMEM11, COPRS, PNPLA7, DGCR2, ASPH, PKLR, PTTG1, FLNB, STARD6, CYP8B1, ST6GALNAC3, IL10RA, AGTR2, FASTKD1, NINJ1, CLK1, TRADD, FZD7, AIFM2, FAM107B, BIRC7, PAX4,
GTF2A1L, ASB1, MVB12B, GOLIM4, GSKIP, SPATC1, PIGZ, ACADL, RNASEH2C, OCLN, SPATS2L, ADIPOR2, SLC35A4, ANKIB1, EGFL8, ETFRF1, MTSS2, GANC, COLGALT2, F2R, PRSS36, IL2RA, AP1S2, FAM89A, IL7R,
ECHS1, M6PR, C5orf52, RHOBTB1, HOATZ, KICS2, PALLD, ACACA, CCL28, CTSB, ATG2A, C1orf52, EHMT2, CXCR6, ZMAT1, PLCXD2, SLC16A12, CCSER1, HHIPL2, ACLY, SLC10A6, OPTN, UBXN7, MET, ZNHIT1,
CANT1, PGR, CFAP157, FDXACB1, MRPL22, TANGO6, RARRES1, RAD21, EML3, UBAP1, TRIM16, AEN, JMJD6, PIM3, ANKK1, INPP5E, MYO7A, RGL2, C2CD3, CABLES1, MAEA, MRGPRF, IL12A, HOXD3, DLL4,
CASQ1, RGCC, PLCB4, ZCCHC7, CSTB, GNAT3, EML4, LGMN, PPP2R1B, UTP11, ADAMTS10, CAMSAP3, RPS6, TRIM29, KIZ, PHGDH, SRP19, CISD3, ARPC5L, IWS1, CCL20, LNPK, SLC35G2, KCNJ12, SLC9D1,
ANXA10, GPN1, CHIT1, TRAPPC4, TMEM208, SPMIP8, CAPN2, CWF19L2, CTSC, FAM219B, APBA1, MAP7D2, GRB10, CSGALNACT2, PLCB2, KCNJ14, SYVN1, TMEM71, TAOK2, MTUS1, HK2, SAXO6, FAT1, AGXT2, PRKCSH,
JAG1, B3GALNT2, BTBD9, IL9R, YARS1, FOXJ1, ERAL1, SP1, LAMA1, SCN11A, RNF207, CAVIN1, RGS17, HIPK4, DTL, SMC2, PRAG1, TRMT112, UFD1, ELOA, TAF4B, POLA2, SLC13A4, VARS2, MAN2A1,
CHRNA1, CRYBB1, KLRD1, BCL2L14, SCFD2, OR51B6, GPKOW, RGS16, HEATR5B, TRIM56, RIGI, NOTUM, MRPL54, LSAMP, EDNRA, POLR1C, IQCF5, SAXO4, PATL1, TRIM17, ATP13A5, CYP39A1, DDX51, ST8SIA6, CFDP1,
STARD10, ECM2, ATE1, MPC1, EPHB3, ZAR1, KCNMB2, ATIC, LOC100129361, SPAG8, HES6, WWTR1, MICU2, LXN, NUDT13, BLOC1S5, WASHC3, RTEL1, MFAP4, PGP, CFAP57, MED20, PCDHGC4, FADS3, CHPF,
FBN2, FGF9, SLAIN2, ZNF8, CENPL, ABCG8, BAZ2B, HMGCLL1, BCAM, OR7A17, RAD1, ATP1B2, SOX21, ODAD4, PDIA2, PHLDB2, FAM167B, DIS3, FGFR3, LRRCC1, BST1, RAC3, CBFB, PAXBP1, SQLE,
PDCD11, CYBC1, PRSS35, GPLD1, TNS1, GJD2, ESRRB, TSC1, HAL, PHF1, SACK1A, CDCA4, EPPK1, GLUD1, ITPKB, WHRN, CD93, SFXN5, STK38L, PIEZO1, RIMKLA, EIF1B, MTERF1, ADAM32, HUWE1,
ZNF274, SLC2A2, ARTN, CHRAC1, FGGY, ABCB4, IVD, ALDH1A1, RIPK1, NSMCE3, CYP2J2, SLC9A7, RPS4Y1, MAST1, TMEM43, PROX2, DIXDC1, ACSM5, SORD, TCAP, UCP3, CHST3, SPAG9, ANGPTL6, SEPTIN3,
NSRP1, OLA1, FGFBP3, WDR64, CEACAM1, TTI2, EIF2S3, ATMIN, FBXL21P, TIPRL, HCCS, MRPS10, PRPF4, NDUFS1, GSS, LUZP2, PKIB, EPM2A, FLYWCH2, LMTK3, GGCT, GSAP, ZNF358, NAIF1, LRRK1,
NAP1L4, LY86, ANKRD16, NCKAP5, NDUFB7, AMTN, FSTL3, RSAD2, USP10, SNCG, TIMM17B, ITGB4, ECI1, RALGDS, SAMD15, TEAD1, UACA, HTRA2, TSPYL4, DSN1, USP40, NPRL3, POFUT1, NSG1, GATA6,
ICAM2, ATP2A3, CCDC171, EXOC1, SIN3A, RASSF4, MGAT2, MCC, DNPEP, DCTN1, DAP, GLP2R, NUDT12, SLC19A3, PCDHB3, ATP2B3, MTA3, STK25, TLCD2, AMIGO3, ACKR3, SACK1G, DNAJC21, STYK1, GRIA4,
RDX, TRPA1, CDCP2, KCNRG, SLC1A6, DRG2, RAMP3, PXMP2, ZNF282, B3GAT3, ITM2B, PKP2, OGG1, KCNJ1, THOC2, PC, XIAP, SALL2, CWC22, EIF2AK4, FLII, PGK1, NEK4, GMPR2, EFCAB14,
PCDHB8, SPAG4, TRAPPC3, HDHD3, TAB1, TIMM8B, RPL26, STAG3, DDX25, AMDHD1, TRMT2B, PPP1R14A, KCNJ8, EDEM2, SLC35B3, SPN, CDV3, PEG3, IDE, CTRB2, TBCE, GSTO1, GJC3, USP5, HADHA,
PCNP, ESYT1, NEURL3, HUS1B, KIFC3, FNDC3A, MAPKAPK2, PALM2AKAP2, PHLDB1, SRCAP, HSP90B1, PTRHD1, EEA1, TXNDC8, UBE2W, PPARD, PAPOLB, KHNYN, LAMP3, GDI2, KCNJ10, ZBTB35, ALDH5A1, LAPTM5, YIPF7,
DLGAP5, TTC16, NUPR2, TJP2, ASPG, GPC5, EXOSC5, CCDC70, MSN, DPEP2, SAMM50, NFE2L3, OLIG3, KRT18, TRIM59, DQX1, UPP1, MYBL2, DEXI, STK39, POU3F2, MAP1B, LAMB3, PNPLA6, SEPTIN9,
PHAX, CD209, IL20RA, ITIH3, TGM5, OVGP1, CD46, SPIRE2, KAZALD1, TULP1, PIK3R3, CPA2, AGRP, OCRL, PLEKHA8, PSD4, ADAMTS4, MAD1L1, IL33, TTC21A, RIC1, CCDC85A, FES, ITGA6, TAS2R14,
H4C16, ZMAT2, SVIL, GTF3C6, AHRR, C2CD2, ENPP2, ONECUT2, INSR, NARS1, IDI1, ADPRHL1, PLA2G2E, TMEM230, FNBP1, CKAP2, NEK3, OARD1, DMRTA1, MYH14, MARF1, IRX2, AQP5, MAB21L1, FBXO46,
KCTD8, SOWAHD, SLC25A33, EFHD2, PHOX2B, ACADVL, EID1, IRX3, POLR3K, CDH7, TRAM1L1, DNALI1, TCP11L1, GZMK, PLEKHS1, ZCWPW2, ITIH4
